Organism: Candida albicans SC5314
Source: Gene Ontology annotations
Aspect: molecular function
Evidence codes: ISS sequence or structural similarity

Genes annotated directly (1):
- AHP1 (thioredoxin peroxidase): enables, ISS PMID:14555484

GO term: NADH-dependent peroxiredoxin activity
Catalysis of the reaction: a hydroperoxide + H+ + NADH = an alcohol + H2O + NAD+.
Identifier: GO:0102039
Synonyms: alkylhydroperoxide reductase activity
Parent terms: is a peroxiredoxin activity
